Transcription factor: ESR1 (estrogen receptor 1)
Species: Homo sapiens
Database: ChEA3 tissue library, osteoblast
Content: genes co-expressed with the factor in samples of this tissue

Co-expressed genes (300):
SFRP4, LRP2BP, MLH3, PSD3, DDHD1, WDFY3, DST, RUFY3, KDM4C, LRBA, SLC16A4, SYNE1, KCTD18, SPG11, CPLANE1, DMXL1, ZBTB20, TRPS1, ERCC5, INO80D, BLTP1, UTRN, TTC34, ABCA7, ANKRD12,
AL354822.1, DNAH1, DYNC2H1, DNAJC13, CCN5, KLHL3, CATSPERT, LRRC37A2, DENND4C, TRPM7, SNX13, ANKRD36, RIMKLBP2, ANKRD36B, RAB11FIP1P1, VCPIP1, PCNX2, ATM, CHMP1B2P, DPYSL2, VPS13D, SATB2, KMT2C, VPS13C, ZNF808,
PIAS2, KCNK15, CREBRF, NEK10, INSR, MINDY4, ZNF780B, PCNX4, BRWD1, NBAS, HIPK3, TOGARAM1, ATL3, MYO9A, HOXA6, BTBD9, RP11-792A8.3, FBXO25, STXBP5, DMXL2, BLTP2, UNC5C, SNX25, HAPSTR1, TCP11L2,
TULP4, GCSAML, MAPK10, PHC3, CEP350, RP11-274B21.1, HMBOX1, DENND4A, ZNF292, MKLN1, ZNF638, ZNF836, SELENOP, CCDC171, ALPK1, NEK11, TNKS, SLFN5, CFI, KANSL1L, RC3H1, BIRC6, DYRK1A, NHLRC3, SLC4A7,
PTPN14, ZFYVE9, ZNF417, RASAL2, NSMAF, ARHGAP12, HSPD1P11, FRRS1, FMO5, C1GALT1, FBXW7, TDRD3, MAGI2, BMP2K, MBD5, SZT2, PDE1A, SETX, CCDC144BP, AGO4, OSMR, USP34, TSC1, ADGB, CDK13,
CCDC144CP, CBLB, CSPG4P10, BICC1, LRIG2, EXOC4, PTEN, ATG14, ZNF264, BLTP3B, OSBPL8, SLC2A3, SLC27A1, SERINC5, ZBED6, ACSS3, HECTD1, RBMS3, ANKRD30B, INPP5B, SLC26A1, RP11-274J7.3, NAV3, ANKRD10, ANKRD44,
ANKIB1, NRXN2, ACAP2, MACF1, USP32, PDP1, HPS3, SREBF1, BMS1P22, GCNT1, RP11-157K17.5, ANKRD36C, HERC1, UBE2D3P3, CEP162, FBXL4, SRMP2, ERCC6L2, EFCAB6, GDAP2, ZNF44, TMEM67, AP004289.2, TAS1R3, DNM1P47,
KIF27, N4BP2L2, PLEKHF1, SNX2P2, AP000769.1, TBL1XR1, ZNF75A, SHOC1, PFN1P2, SPATA31G1, CDHR5, NCOA2, CHIC1, ZNF841, MAF, HLA-DPB2, VIT, TENT5A, RASA2, KRIT1, SLC30A7, ZC3H11A, DSEL, CLDN20, PARGP1,
RP1-261D10.1, UHRF2P1, PLEKHH2, MALT1, PSMD10P1, TIGD1, USP35, HSPE1P26, RP11-296O14.2, CTD-2375G15.1, USF3, OSBPL3, SEMA3C, RPS20P20, ATP9A, FBXL20, TCTN2, JMJD1C, ZNF148, ZBTB37, ULK4, BRD10, VPS8, PRDM5, FBXL2,
RP3-509L4.3, ATG2B, FAM204CP, ZNF106, ANKMY1, ZNF717, KIAA0825, VNN3P, IL6ST, TBCAP2, MYCBP2, RTL1, ENOSF1, AC016549.1, PPP3CA, PDE1C, MPDZ, CTB-56J15.1, AL356053.1, GGNBP1, PPP1R3B, SMIM18, ZNF91, VPS41, TBCK,
FAM151B, SPATA13, TIAM2, TATDN1P1, OR7E2P, SBF2, NOTCH2, EFHC1, KLHL24, ZBTB41, OR7E13P, ZNF701, NPIPB4, CSPG4P11, AC000367.1, IFT70A, LBP, RP11-329J18.4, TENT2, TNRC6B, RPL36AP48, ZC3H6, RPL18P10, TPRG1, DNAJC19P8,
THAP12P7, RP11-403I13.9, PRSS48, CERT1, FAT1, ZNF708, GS1-124K5.2, SKAP2, RP11-289A15.1, TMX4, USH2A, ZNF493, ZNF333, HLCS, ZNF652, RNF169, PAN3, SUMF1, GLIPR1L1, IFT172, CPEB4, RP11-272L13.4, RP11-108A14.2, OMG, ZCCHC14
